Gene list: AP3B1
Species: Homo sapiens
Database: Enrichr library BioPlex 2017
Set type: proteins that physically interact with the named protein or belong to its complex
Resource: http://bioplex.hms.harvard.edu/

Genes (19):
ERMAP CREB3L1 EPB41L2 FAM9A DTNBP1 VTI1B AP3M2 AP3M1 TPCN2 EPB41L5 AGO3 CAMKV VASN TMEM63A FGF8 EDA PIP4K2A PES1 AP3S1
